Curated Gene Ontology annotations of one organism
Evidence codes: ISS sequence or structural similarity

mitochondrial inner membrane (cellular component, GO:0005743)
- MT-CYB (Cytochrome b): located in, ISS

Organism: Spermophilus xanthoprymnus
